Organism: Homo sapiens
Source: Harmonizome dataset DisGeNET Gene-Phenotype Associations
Set type: phenotype
Association: gene-phenotype associations curated from genetic association studies
Measurement: genetic association by data aggregation from genome-wide association and other genetic association studies

Genes (11):
- INSR (insulin receptor)
- BAZ1B (bromodomain adjacent to zinc finger domain 1B)
- ELN (elastin)
- GTF2I (general transcription factor IIi)
- LIMK1 (LIM domain kinase 1)
- TBL2 (transducin beta like 2)
- CLIP2 (CAP-Gly domain containing linker protein 2)
- RFC2 (replication factor C subunit 2)
- GTF2IRD1 (GTF2I repeat domain containing 1)
- CYP24A1 (cytochrome P450 family 24 subfamily A member 1)
- HEPHL1 (hephaestin like 1)

Gene set: Elfin Facies
This is a description previously used to describe a facial form characterized by a short, upturned nose, wide mouth, widely spaced eyes, and full cheeks. Because of the imprecision in this definition it is preferable to describe these features precisely. This term is retained because it was often used in the past, but it should not be used for new annotations. (Human Phenotype Ontology, HP_0004428)
Link: https://www.disgenet.org/browser/0/1/0/C0332606
